Organism: Homo sapiens
Source: ChEA3 tissue library, muscle
Content: genes co-expressed with the factor in samples of this tissue

Co-expressed genes (300):
PTPRC PIK3CG FYB1 IL2RG JAML BIN2 CD53 DOCK2 AOAH MYO1G IL10RA NCKAP1L WDFY4 ARHGAP30 TBXAS1 DOCK8 HCLS1 PIK3R5 TLR8 LAPTM5 LCP1 SORL1 GRAP2 APOBR HCK
ITGAM MYO1F LYZ CYTH4 FGD3 NCF2 ALOX5 PIK3AP1 CYBB SIRPB2 DAPP1 TRAF3IP3 LCP2 IRF8 CD84 RGS18 CTSS CYTIP PLEK MS4A7 NCF4 FCN1 CLEC12A FGR FCER1G
SELL EVI2B VAV1 CORO1A NFAM1 PEBP1P3 TRPM2 ITGAL PTPN6 FCGR2B MNDA CD86 MS4A6A HK3 HSH2D TLR1 NPL CXCR2P1 ARHGAP25 RBM47 GPR132 SYK LILRB3 CR1 FCGR3A
CLEC7A CTD-2165H16.3 MCTP2 TMC8 NCF1 LILRB2 FPR3 INPP5D GOLGA5P1 ITGAX TNFSF8 MS4A1 CD300E ARAP2 CXCR2 CEACAM3 MXD1 CSF3R CST7 SPI1 NAIP MPEG1 IRAG2 TNFRSF1B RESF1
SLA GVINP1 PSTPIP1 AKNA RP11-848G14.5 ARHGAP27 TUBB1 BTK DENND3 SLC11A1 GTSF1 CCDC88B CD163 NLRP3 PTAFR ARHGAP26 FGD2 TAGAP CYP4F3 CA1 ADAM8 LRRTM2 CCR1 REL SLCO2B1
C1QB SLC25A37 AC079753.4 APOBEC3A CFLAR ZNF831 C5AR1 MGAT4A STEAP4 LYST PTPRE C1QC PRKCB SH3BP2 MARCHF1 HLA-DMB ACSM6 FCGR2C ADGB CD74 PHYKPL FCRL1 IGSF6 IGHM S100A9
PLAC8 NPIPB5 TRPM6 AMZ2P2 NBEAL2 VSIG4 ADGRE2 PPBP OTULINL TC2N SIGLEC9 LY75 RAD17P2 IFNK SMG1P3 PSD4 GBP5 SIRPB1 SAMSN1 HLA-DRA IGHJ2 E2F3P1 MPIG6B CFP C1QA
CHL1 CD5 RASGRP4 CD69 VNN3P CXCR1 NPIPB4 CSF1R RHOH MCL1 PCK1 CD2 IGLV2-11 STAB1 LILRB5 HBB FCAR RUBCNL IGKV4-1 JAK3 HAVCR2 CD3E GNA15 ICOS HLA-DPA1
APOL6 TMPRSS4 CLEC5A MTND5P24 LAIR1 CLMN CCR2 CD180 RP11-117N2.2 S1PR4 VNN2 VMP1 RP11-354B3.1 TIGIT GPR83 ELMO1 CLEC4E CLEC4D CPA3 HLA-DOA IL18RAP MRC1 HAL NLRC5 EIF4EP1
UBASH3A IRF1 MTND4P22 RP11-470B22.1 GLULP5 KIF21B ANKRD44 AC008984.7 LILRA6 PLEKHM1P1 AK3P5 LIPN MS4A14 LHFPL5 TFEC LAX1 NFATC2 GPR174 RP11-631M6.3 SHOC1 FAM177B SIGLEC1 KLHL6 TACR1 IGHV3-23
IGKV1-16 MUC21 SMG1 AIF1 IRF4 HDC RP1-168P16.3 HBA1 CD4 SMCHD1 SLED1 PLA2G2A ADAM28 P2RY10 ABC7-481722F1.1 FCGR3B MTCO3P5 RP11-114M5.1 IKZF3 IGKV1-17 RP11-274J7.3 CHRDL1 MGAM ADGRG3 MTND4LP12
POLR2J3 CD300LF PRF1 C5orf58 RASGEF1B CAPN8 IRAK3 THEMIS CCNG1P1 IGHG4 RP1-261D10.1 GPR141 RP11-182I10.2 SIGLEC5 IGLV2-14 TLR2 HLA-DPB1 SIDT1 IGKV2-24 ZBP1 IGKV1D-39 MPV17L RBMS1P1 ARHGAP9 MTCO2P5

Transcription factor: IKZF1 (IKAROS family zinc finger 1)
